Pathway: De novo purine biosynthesis
Species: Homo sapiens
Database: PANTHER Pathway, Enrichment Map gene sets
Identifier: P02738

Genes (26):
IMPDH2, DSCAML1, RRM1, PPAT, GART, NME3, AK8, GUK1, RRM2, ADSL, NME4, NME5, ADSS1, ADSS2, AK1, RRM2B, AK5, GMPS, ATIC, NME2, NME1, AK4, AK3, AK2, NME7,
NME6
